complex cortical dysplasia with other brain malformations 7
Mus musculus, Rat Genome Database disease ontology annotations

A complex cortical dysplasia with other brain malformations that is characterized by abnormalities in coritcal brain development that has material basis in autosomal dominant inheritance of heterozygous mutation in the tubulin beta 2B class IIb (TUBB2B) gene on chromosome 6p25.

Identifier: DOID:0090132
Synonyms: CDCBM7; PMGYSA; polymicrogyria due to TUBB2B mutation; polymicrogyria, symmetric or asymmetric; TUBB2B-RELATED CORTICAL MALFORMATION
Parent terms: is a autosomal dominant disease; is a complex cortical dysplasia with other brain malformations
Evidence codes: IAGP association of genotype and phenotype; ISO sequence orthology

Genes annotated directly (1):
- Tubb2b (tubulin, beta 2B class IIB): IAGP from MouseDO; ISO from OMIM; ISO from ClinVar PMID:18414213
